# fomepizole

Organism: Homo sapiens
Source: Harmonizome dataset CTD Gene-Chemical Interactions
Set type: chemical
Association: gene-chemical associations by manual literature curation
Measurement: association by literature curation

A member of the class of pyrazoles that is 1H-pyrazole substituted by a methyl group at position 4. (Chemical Entities of Biological Interest Ontology, CHEBI_5141)

Genes (12):
ADH1C, ADH1B, GPT, ADH1A, PRKCD, ADH4, CYP2E1, ADH7, PPARG, ITPR1, PPARA, CCN2

Link: http://ctdbase.org/detail.go?type=chem&acc=C010238
